Transcription factor: MBTD1 (mbt domain containing 1)
Species: Homo sapiens
Database: TFLink, small- and large-scale evidence

Targets (2513):
AAR2, ABCA10, ABCA3, ABCA7, ABCB10, ABCB8, ABCC4, ABCD3, ABCF1, ABHD11, ABHD14B, ABHD18, ABHD4, ABHD6, ABRAXAS1, ABT1, ACADM, ACAP3, ACAT2, ACIN1, ACO1, ACOT7, ACOX3, ACP2, ACSL4,
ACTL6A, ACTL8, ACTMAP, ACTN3, ACTR10, ACTR3B, ACTR3C, ACTR5, ACVR2A, ACY1, ACYP2, ADAM11, ADAM9, ADAMTS20, ADAMTS6, ADAP1, ADAT1, ADCK5, ADGRE3, ADGRL1, ADK, ADPGK, ADRM1, ADSL, ADSS1,
AFDN, AFF1, AGAP3, AGFG2, AGGF1, AGPAT2, AGPS, AHCTF1, AHCYL1, AHCYL2, AIFM1, AIMP2, AJUBA, AK4, AK7, AKIRIN2, AKR1A1, AKT1S1, ALDH16A1, ALDH18A1, ALDH1B1, ALDH9A1, ALDOA, ALG1, ALG13,
ALG2, ALG3, ALG5, ALKBH2, ALKBH4, AMPD2, ANAPC1, ANAPC2, ANAPC7, ANGEL1, ANK1, ANKRA2, ANKRD11, ANKRD16, ANKRD17, ANKRD24, ANKRD35, ANKRD37, ANKRD40, ANKRD62, ANKRD9, ANO5, ANO7, ANP32B, ANP32E,
ANTKMT, ANXA11, ANXA2, ANXA7, AOPEP, AP1G1, AP3M2, AP3S2, AP4B1, APBA3, APBB3, APIP, APLF, AQP11, ARF1, ARFRP1, ARHGAP1, ARHGAP11B, ARHGAP4, ARHGAP5, ARHGDIA, ARHGEF12, ARHGEF19, ARHGEF2, ARID1A,
ARID2, ARID3B, ARID4A, ARID5B, ARL3, ARL4A, ARMC10, ARMC5, ARMC6, ARMH1, ARMH4, ARPC5L, ARRDC2, ARSG, ARVCF, ASAP3, ASNS, ASPM, ASPSCR1, ATAD2, ATAD3A, ATAD3B, ATF1, ATF2, ATF4,
ATF5, ATF6, ATF7IP2, ATG13, ATG3, ATG4B, ATG5, ATM, ATP13A1, ATP13A3, ATP23, ATP2A2, ATP5F1A, ATP5MC2, ATP5MC3, ATP5MF, ATP5MF-PTCD1, ATP5MJ, ATP6V0A1, ATP6V0C, ATP6V0E1, ATP6V1D, ATP6V1E2, ATPAF2, ATPSCKMT,
ATXN2, ATXN3, ATXN7L1, AUH, AUP1, AURKA, AURKB, AURKC, AVL9, AXDND1, B3GALNT1, B3GALNT2, B3GALT4, B3GAT3, B4GALT2, B4GALT3, B9D1, BABAM2, BAG5, BANK1, BAP1, BAP18, BAZ1B, BCAP29, BCAT1,
BCAT2, BCKDHA, BCKDK, BCL2L11, BCL2L2, BCL7B, BCL7C, BCL9, BCR, BECN1, BET1L, BICD2, BIRC5, BIRC6, BLMH, BLOC1S3, BLOC1S4, BLTP2, BMERB1, BMP8B, BMPR1A, BNIP1, BNIP2, BORA, BRAT1,
BRCA1, BRCA2, BRD2, BRF1, BRK1, BRPF1, BRWD1, BSG, BTBD19, BTF3L4, BTK, BTN2A1, BTN2A2, BUD31, BYSL, C11orf21, C14orf119, C14orf39, C15orf61, C16orf86, C18orf21, C18orf32, C19orf25, C19orf38, C19orf44,
C19orf48P, C1orf159, C1orf174, C1orf35, C1QBP, C1QTNF6, C20orf96, C2CD2L, C4orf36, C5orf24, C6orf62, C6orf89, C8G, C8orf33, C8orf58, C8orf82, C9orf43, CABIN1, CABLES2, CAD, CALM1, CALM2, CALM3, CALR, CALR3,
CAMK2G, CAMKMT, CAMLG, CAMTA1, CAMTA2, CAPNS1, CAPRIN1, CAPZB, CARM1, CARNMT1, CARS1, CAST, CATSPERD, CBFA2T2, CBLN3, CBR4, CBX4, CBX5, CCDC106, CCDC107, CCDC110, CCDC112, CCDC116, CCDC124, CCDC126,
CCDC137, CCDC148, CCDC192, CCDC28B, CCDC47, CCDC57, CCDC6, CCDC61, CCDC66, CCDC77, CCDC78, CCDC88A, CCDC88B, CCDC88C, CCDC92, CCDC97, CCN1, CCNB1, CCNB1IP1, CCND1, CCND2, CCND3, CCNDBP1, CCNE2, CCNH,
CCNJ, CCNL1, CCT2, CCT5, CCT6A, CD164, CD63, CD84, CDC16, CDC25C, CDC34, CDC42, CDC42EP1, CDC42EP2, CDC42SE1, CDC45, CDC73, CDCA4, CDCA5, CDHR3, CDK10, CDK11A, CDK13, CDK2AP2, CDK4,
CDK5RAP1, CDK5RAP3, CDK6, CDK7, CDK8, CDKAL1, CDKL1, CDKL3, CDKN2C, CDKN3, CEBPG, CEBPZ, CELSR2, CENPF, CENPP, CENPU, CEP170, CEP72, CEP89, CEP95, CERS5, CERS6, CES2, CFAP36, CFAP57,
CFAP97, CFL1, CGRRF1, CHAC1, CHCHD10, CHD2, CHD9, CHEK1, CHEK2, CHMP1A, CHMP2B, CHMP4A, CHMP4C, CHP1, CHST10, CIAO2B, CIC, CILP2, CIRBP, CITED2, CIZ1, CKAP5, CKB, CKS2, CLASP2,
CLASRP, CLCN3, CLDND1, CLIC1, CLIP2, CLK1, CLK2, CLN3, CLN6, CLP1, CLPTM1, CLTC, CLUH, CMC1, CNBD2, CNIH1, CNOT1, CNOT2, CNOT6L, CNTN5, COA1, COA4, COA7, COA8, COASY,
COCH, COG1, COG4, COIL, COLGALT2, COMMD10, COMMD6, COMTD1, COP1, COPE, COPG2, COPS4, COPS5, COPS6, COPZ1, COQ10A, COQ4, COQ5, CORO1C, COX10, COX15, COX18, COX20, COX7A2L, CPEB1,
CPEB4, CPNE8, CPSF2, CRACR2B, CRAT, CRIP2, CRTC1, CS, CSAD, CSK, CSNK1D, CSNK2B, CSPP1, CSTF1, CT45A10, CTBP2, CTCF, CTCFL, CTDNEP1, CTDP1, CTDSP2, CTHRC1, CTIF, CTNNB1, CTR9,
CTSC, CTTN, CTU1, CTU2, CUEDC2, CUL1, CUL4B, CUL5, CUL9, CUTA, CUTC, CUX1, CXXC1, CYB5D1, CYB5R4, CYCS, CYTH2, CZIB, DAB1, DALRD3, DAZAP1, DCAF11, DCAF17, DCAF4, DCAF5,
DCAKD, DCLRE1B, DCLRE1C, DCP1A, DCUN1D4, DCXR, DDB1, DDHD2, DDIT3, DDIT4, DDX1, DDX11, DDX19A, DDX23, DDX25, DDX31, DDX41, DDX42, DDX49, DDX5, DDX50, DDX51, DDX56, DDX6, DECR2,
DENND1A, DENND3, DENND4B, DEXI, DGKA, DGKE, DGKQ, DGKZ, DHCR7, DHRS13, DHRS7, DHX15, DHX29, DHX33, DHX34, DHX37, DIABLO, DIDO1, DIS3L2, DKC1, DLX1, DMC1, DMTF1, DMXL1, DNAAF19,
DNAAF3, DNAAF5, DNAH14, DNAH8, DNAJA3, DNAJB1, DNAJB12, DNAJB9, DNAJC11, DNAJC12, DNAJC19, DNAJC2, DNAJC21, DNAJC8, DNAL1, DNALI1, DNASE2, DNLZ, DNM1, DNPH1, DNTTIP1, DOHH, DOK1, DPAGT1, DPH2,
DPH6, DPH7, DPY19L3, DR1, DRC9, DRG2, DSTYK, DTD2, DTL, DTWD1, DUS2, DUS3L, DUSP28, DYNC2I1, DYNLL1, DYNLT1, DYNLT2, DYNLT4, DYRK4, E2F6, EBAG9, EBNA1BP2, ECE1, ECE2, ECI1,
EEF1A1, EEF1AKMT3, EEF1AKMT4, EEF1AKMT4-ECE2, EEF1B2, EEF1D, EEF1E1, EEF2, EEF2K, EFCAB9, EFNA3, EFTUD2, EGR2, EGR3, EHD1, EHHADH, EHMT1, EI24, EIF1, EIF1B, EIF2A, EIF2AK4, EIF2B5, EIF2S1, EIF2S2,
EIF2S3, EIF3E, EIF3G, EIF3M, EIF4A1, EIF4A3, EIF4EBP3, EIF5A, EIF5B, ELAVL1, ELF2, ELOC, ELOVL1, ELP3, ELP5, ELP6, EMC1, EMC3, EME2, EML3, EML5, ENDOG, ENDOV, ENGASE, ENKD1,
ENKUR, ENO1, ENO3, ENOPH1, ENTPD6, ENTR1, EP400, EP400P1, EPM2A, EPM2AIP1, EPRS1, EPS8L1, ERAL1, ERI3, ERICH6, ERLIN1, ERMARD, ESRRA, ESYT1, ESYT2, ETF1, ETV4, EVL, EXD1, EXO1,
EXOC3L4, EXOC8, EXOSC2, EXOSC3, EXOSC5, EXOSC7, EXOSC8, EXOSC9, EXTL2, EXTL3, EZH2, F12, F2RL3, FAAP20, FAAP24, FADS1, FADS2, FAF1, FAF2, FAM114A1, FAM133B, FAM13A, FAM162A, FAM174C, FAM184A,
FAM187A, FAM222B, FAM227B, FAM3C, FAM53C, FAM89A, FANCC, FANCD2, FANCM, FASN, FASTKD1, FBH1, FBL, FBRS, FBXL12, FBXL13, FBXL18, FBXL4, FBXL5, FBXO33, FBXO34, FBXO45, FBXO48, FBXO5, FBXO7,
FBXW2, FBXW5, FBXW8, FCHO1, FCHSD2, FEM1B, FEN1, FHL3, FKBP3, FLYWCH1, FMO5, FN3KRP, FNDC11, FOSL2, FOXA1, FOXK2, FOXL2, FOXL2NB, FOXP1, FPGS, FRA10AC1, FRAT2, FRMD6, FRS3, FSAF1,
FSD1L, FSIP1, FSTL3, FUCA2, FUOM, FUZ, FXN, FZD9, FZR1, G2E3, G3BP1, G3BP2, G6PC3, GABARAP, GABBR1, GABPB1, GALK1, GALNT11, GALNT7, GAPVD1, GARRE1, GARS1, GART, GATAD2B, GATC,
GBA1, GCN1, GCSAML, GDF15, GEMIN5, GEMIN7, GEN1, GET4, GFER, GFM1, GGA1, GGA3, GHDC, GID4, GID8, GIT1, GIT2, GLA, GLOD4, GLRX2, GLYCTK, GMEB1, GNAS, GNAZ, GNB2,
GNG11, GNL1, GNL2, GNL3, GNPAT, GNPDA1, GOLGA3, GOLGA5, GOLIM4, GOLPH3L, GORAB, GOSR2, GOT2, GP6, GPAM, GPANK1, GPATCH4, GPBP1L1, GPN3, GPR137C, GPR155, GPR158, GPSM3, GPT2, GPX4,
GRAMD1A, GRINA, GRK2, GRK3, GRK4, GRK6, GRPEL1, GSPT1, GSTCD, GTF3A, GTF3C6, GUF1, GUSB, GZF1, H2AC11, H2AC25, H2AX, H2BC15, H2BC26, H3-3A, H4C1, HAGHL, HARBI1, HASPIN, HAT1,
HAUS6, HBP1, HCFC1R1, HDAC4, HDGF, HDGFL3, HDIP1, HEATR3, HELB, HEMK1, HEMK2, HERC1, HERPUD1, HERPUD2, HES4, HEXD, HEXIM1, HEXIM2, HID1, HINT1, HIPK1, HIRA, HIVEP2, HLA-DMA, HM13,
HMBS, HMGA1, HMGB1, HMGN2, HMGN4, HMOX2, HMX3, HNRNPA1, HNRNPAB, HNRNPC, HNRNPDL, HNRNPF, HNRNPH1, HNRNPH2, HNRNPL, HNRNPU, HNRNPUL1, HNRNPUL2, HNRNPUL2-BSCL2, HOMEZ, HOOK2, HOXB9, HPS4, HRAS, HRC,
HSCB, HSD11B1L, HSD11B2, HSF2BP, HSP90AA1, HSP90AB1, HSPB1, HSPB9, HSPBP1, HSPD1, HSPE1, HSPE1-MOB4, HSPG2, HTATIP2, HTATSF1, HTRA2, IARS1, IBA57, ICAM2, ICE1, IER2, IFNAR2, IFNGR1, IFT25, IFT46,
IFT70A, IFT70B, IFT81, IGF2BP3, IKZF4, IL15RA, IL17RA, IL23A, IL4I1, IL5, ILF2, ILK, IMMP2L, IMMT, IMP4, IMPA2, IMPDH2, ING2, INHBE, INO80B, INO80B-WBP1, INTS1, INTS12, INTS4, INTS7,
IPO4, IPO7, IPO9, IQCE, IQGAP1, IQSEC1, IRAK1, IREB2, IRF2BP2, IRF9, IRGQ, ISG15, ISL2, ITFG2, ITGAE, ITPK1, ITPR1, ITSN2, IVNS1ABP, JADE1, JADE2, JAK3, JARID2, JKAMP, JMJD1C,
JMJD6, JMJD7, JOSD1, JOSD2, KANSL1, KANSL1L, KANSL3, KAT14, KAT2A, KAT2B, KAT5, KATNAL1, KATNAL2, KAZALD1, KBTBD2, KCNC3, KCNH4, KCNH5, KCNIP2, KCNK1, KCTD15, KCTD16, KCTD20, KCTD3, KDM1A,
KDM5A, KDM6B, KDM7A, KDM8, KEAP1, KHDRBS1, KHK, KHNYN, KIAA0232, KIAA1586, KIAA1958, KIAA2013, KICS2, KIF11, KIF13A, KIF16B, KIF21A, KIF23, KIF2A, KIFC3, KLF16, KLF4, KLHDC4, KLHL17, KLHL21,
KLHL24, KLHL26, KLHL27, KMT5B, KMT5C, KPNA3, KPNA4, KPNA6, KPNB1, KRABD3, L3HYPDH, LAMTOR2, LARP1, LARP4, LARP4B, LARP7, LCA5L, LCORL, LDAH, LDHA, LDHB, LENG1, LENG8, LEO1, LETMD1,
LIG3, LINC02693, LIPH, LMAN2L, LMNA, LMO4, LONP1, LONRF1, LONRF3, LPCAT4, LPXN, LRCH1, LRFN4, LRP12, LRP2BP, LRRC14, LRRC37A3, LRRC42, LRRC56, LRRC59, LRRC61, LRRC8B, LRRC9, LRSAM1, LRWD1,
LSG1, LSM10, LSM14A, LSM2, LSM5, LSS, LTAP1, LTBP3, LUC7L, LYL1, LYN, LYSMD1, LYSMD3, LZTR1, MACIR, MACO1, MACROD1, MAD2L1BP, MAFG, MAFK, MAGOHB, MAK16, MAN1B1, MAN2A1, MANBAL,
MAP2K1, MAP2K7, MAP3K10, MAP4, MAP4K5, MAPK15, MAPK6, MAPK7, MAPK8IP2, MAPK8IP3, MAPKAPK5, MAPRE2, MARCHF8, MARK4, MARS1, MARVELD1, MAT2A, MAT2B, MATK, MATN1, MATR3, MAX, MAZ, MBD1, MBD3,
MBD6, MBIP, MBOAT7, MCM3, MCM8, MCMBP, MCOLN1, MCRIP1, MCRIP2, MDC1, MDM2, MDM4, MDN1, ME2, MEAK7, MED15, MED19, MED20, MED25, MED29, MED4, MED6, MEF2A, MEF2D, MEIS1,
MEPCE, METAP1, METAP1D, METTL1, METTL16, METTL21A, METTL23, METTL26, METTL3, METTL8, MEX3C, MEX3D, MFGE8, MFN1, MFSD11, MFSD8, MGAT1, MGME1, MIA2, MIB2, MICOS13, MID1IP1, MIDEAS, MIEF1, MIER1,
MIMS1, MINDY2, MISFA, MIX23, MKLN1, MKNK2, MKRN2, MLF1, MLH1, MLH3, MLLT1, MLLT10, MMD, MMP11, MNAT1, MNT, MON1B, MORC2, MORF4L1, MORF4L2, MOSPD3, MPDU1, MPG, MPHOSPH6, MPHOSPH9,
MRM1, MRM3, MRNIP, MRPL11, MRPL12, MRPL13, MRPL15, MRPL17, MRPL20, MRPL24, MRPL3, MRPL4, MRPL40, MRPL42, MRPL44, MRPL45, MRPL54, MRPS12, MRPS15, MRPS17, MRPS18B, MRPS2, MRPS23, MRPS27, MRPS28,
MRPS34, MRPS7, MRTFA, MRTO4, MSH5, MSI2, MSL2, MSTO1, MTA3, MTBP, MTCH2, MTERF4, MTF2, MTG1, MTHFD1, MTHFD1L, MTHFD2, MTIF2, MTMR4, MTO1, MTREX, MTRFR, MUS81, MUTYH, MXD3,
MYBBP1A, MYBPC2, MYCBP2, MYCL, MYL12A, MYLIP, MYNN, MYO1D, MYO9A, MZF1, MZT1, NAA10, NAA38, NABP1, NADK, NADK2, NADSYN1, NAF1, NAGLU, NAP1L4, NAPEPLD, NARS1, NASP, NAT10, NCBP2,
NCBP2AS2, NCEH1, NCKAP5L, NCOA5, NCOA7, NCR3LG1, NDC1, NDST2, NDUFA10, NDUFA11, NDUFA7, NDUFAF1, NDUFAF3, NDUFAF4, NDUFAF7, NDUFB1, NDUFB10, NDUFB7, NDUFB9, NDUFS1, NDUFS6, NDUFS7, NDUFV3, NECAP1, NECAP2,
NECTIN2, NEK1, NEK8, NEK9, NELFA, NELFCD, NET1, NEU1, NFE2, NFE2L1, NFE2L2, NFE2L3, NFIA, NFIB, NFIC, NFKB1, NFKB2, NFS1, NFU1, NFYC, NGDN, NGLY1, NHP2, NIFK, NIPSNAP1,
NIPSNAP2, NISCH, NKIRAS1, NKRF, NLE1, NME1, NME2, NMRAL1, NMT1, NOC2L, NOC4L, NOL10, NOL11, NOL7, NOL8, NOL9, NOM1, NOP14, NOPCHAP1, NOTCH1, NOXO1, NPAT, NPW, NR1D1, NR1D2,
NR1H3, NR2C1, NR2C2, NR2F2, NR6A1, NRARP, NRAS, NRL, NSMCE3, NSUN2, NSUN4, NSUN5, NSUN6, NT5C3A, NT5DC3, NUCB1, NUCLEOLIN, NUDT12, NUDT3, NUF2, NUFIP2, NUMB, NUMBL, NUP153, NUP155,
NUP214, NUP50, NUP62, NUP88, NUP98, NUSAP1, NXT1, OAZ2, OCEL1, ODAD1, ODC1, ODF2, OGFOD3, OGT, OIP5, OLA1, OMA1, ORMDL2, OSBPL9, OSER1, OSGEPL1, OSGIN1, OSTC, OTUB1, OXLD1,
OXR1, PA2G4, PAAF1, PABPC1, PABPN1, PACSIN2, PAF1, PAFAH1B2, PAFAH2, PAGR1, PAIP2, PAM, PAM16, PAN2, PAN3, PAPOLA, PARL, PARP10, PARS2, PASD1, PATZ1, PAXBP1, PAXX, PBRM1, PCBP1,
PCBP2, PCCB, PCDH9, PCGF1, PCK2, PCLAF, PCNX4, PCYOX1, PDAP1, PDCD2, PDCD6, PDE4A, PDE5A, PDE8A, PDHX, PDXK, PEAK3, PELI3, PELP1, PER1, PES1, PET117, PEX1, PEX12, PEX6,
PFAS, PFDN5, PFKP, PFN1, PGAP2, PGBD2, PGK1, PGLS, PGP, PGRMC2, PGS1, PHC2, PHC3, PHF13, PHF19, PHF21A, PHF23, PHF3, PHF7, PHLPP2, PHRF1, PIAS2, PICALM, PIDD1, PIERCE1,
PIEZO1, PIGG, PIH1D1, PIK3IP1, PIM3, PINX1, PIP4K2B, PIP4K2C, PIP5K1C, PITPNB, PITX1, PITX3, PIWIL4, PKMYT1, PKP2, PKP4, PLA2G4B, PLAGL2, PLD6, PLEKHG2, PLEKHJ1, PLEKHO2, PLK1, PLPP2, PMPCA,
PMS2, PNMT, PNPLA8, PNPO, PNPT1, PNRC1, POC1A, POC5, POFUT1, POFUT2, POGK, POGLUT1, POLD1, POLE2, POLE3, POLR1B, POLR2A, POLR2D, POLR2H, POLR2I, POLR2L, POLR3E, POLR3G, POLR3K, POM121,
POP7, POU2F1, POU6F1, PPA1, PPAN, PPARD, PPAT, PPDPF, PPFIA3, PPIA, PPIG, PPIL4, PPM1A, PPM1F, PPP1CA, PPP1CC, PPP1R10, PPP1R12C, PPP1R14B, PPP1R15B, PPP1R18, PPP1R2, PPP2CB, PPP2R2A, PPP2R3C,
PPP3CB, PPP4R3B, PPP5D1P, PPP6R1, PRAME, PRDX1, PREPL, PRKAR1B, PRKD2, PRKD3, PRKRIP1, PRMT1, PRMT5, PROCR, PROKR1, PRORP, PRP4K, PRPF18, PRPF19, PRPF31, PRPF40B, PRPF6, PRPSAP1, PRR14L, PRR3,
PRRC2A, PRSS21, PRSS27, PRSS57, PSAT1, PSMA3, PSMA4, PSMB3, PSMC2, PSMC4, PSMD12, PSMD14, PSMD9, PSME2, PSME3, PSMG4, PSPH, PSRC1, PSTK, PTBP1, PTCD1, PTDSS2, PTGES2, PTGES3, PTGS1,
PTGS2, PTK7, PTMA, PTP4A2, PTPA, PTPN2, PTPN7, PTPRA, PTPRU, PUM2, PURB, PURG, PUS1, PUSL1, PXT1, PYCR1, PYCR3, QDPR, QSER1, QTRT1, R3HDM2, RAB10, RAB1A, RAB2B, RAB32,
RAB35, RAB3GAP1, RAB7A, RAB8A, RABAC1, RABGAP1L, RABGGTA, RAC3, RACK1, RAD23B, RAD50, RAD51C, RAD54L, RAD9A, RAD9B, RALGDS, RAN, RANBP1, RANBP2, RANBP3, RANGAP1, RASGRF1, RBBP5, RBFA, RBKS,
RBL1, RBL2, RBM15B, RBM19, RBM28, RBM3, RBM38, RBM48, RBMX, RC3H2, RCC1L, RCC2, RCL1, RCN2, RCOR1, RCOR3, REPIN1, REPS1, REV1, REX1BD, REXO1, REXO2, REXO4, RFESD, RFLNA,
RFX3, RFX5, RGS10, RGS14, RGS5, RHBDD1, RHCE, RHOBTB3, RHOH, RHOQ, RIC8A, RILP, RIOK3, RIOX2, RLIG1, RMI1, RNASEH2B, RNASEK, RNASEK-C17orf49, RND2, RNF139, RNF145, RNF149, RNF166, RNF207,
RNF217, RNF25, RNF31, RNF38, RNF44, RNF7, RNMT, RNPS1, RO60, ROCK1, ROM1, ROMO1, RPA2, RPA3, RPAIN, RPF2, RPGRIP1, RPL10, RPL10A, RPL11, RPL12, RPL13, RPL13A, RPL14, RPL15,
RPL18, RPL18A, RPL19, RPL21, RPL22, RPL23A, RPL26L1, RPL27, RPL3, RPL32, RPL34, RPL35A, RPL36, RPL36A, RPL36A-HNRNPH2, RPL37A, RPL38, RPL41, RPL5, RPL6, RPL7L1, RPL8, RPLP0, RPLP2, RPP40,
RPS10, RPS10-NUDT3, RPS11, RPS12, RPS14, RPS15, RPS15A, RPS16, RPS18, RPS19, RPS2, RPS20, RPS23, RPS24, RPS25, RPS26, RPS27L, RPS28, RPS3, RPS3A, RPS5, RPS6, RPS7, RPS9, RPSA,
RRP1, RRP12, RRP15, RRP1B, RRP8, RRS1, RSL24D1, RSPH3, RSU1, RTF1, RTRAF, RUFY2, RUNDC3B, RUSC1, RUSF1, RUVBL1, RWDD2B, RYK, S100PBP, SACK1A, SACM1L, SAFB, SAFB2, SAGE1, SAMD10,
SAMD15, SAMD4B, SAMTOR, SAP30, SAR1A, SARAF, SARNP, SARS2, SART1, SART3, SASS6, SATB2, SBF1, SBNO1, SCAF1, SCAF11, SCAMP5, SCAND1, SCAP, SCFD1, SCG3, SCN4A, SCNM1, SCPEP1, SCRT1,
SCYL1, SCYL3, SDAD1, SDCCAG8, SDF2L1, SDHAF3, SEC14L1, SEC16A, SEC22B, SEC23A, SEC23B, SEC23IP, SEC24A, SEC24C, SEC31A, SEC61B, SECISBP2, SEH1L, SELENOH, SELENOM, SEMA4C, SEMA4G, SEPTIN11, SEPTIN5, SERBP1,
SERP1, SERTAD2, SET, SETD5, SETD6, SETMAR, SF1, SF3A2, SF3A3, SF3B3, SF3B4, SFPQ, SFR1, SFT2D2, SFXN2, SFXN4, SGF29, SGSM2, SGTA, SH2B1, SH2B3, SH2D2A, SH3BGR, SH3BP2, SH3GL1,
SHLD3, SHMT2, SIAH1, SIK2, SIN3A, SINHCAF, SIRT1, SIRT6, SIVA1, SKAP2, SKIDA1, SLC11A2, SLC12A9, SLC13A3, SLC16A5, SLC16A6, SLC19A1, SLC19A2, SLC1A5, SLC25A10, SLC25A12, SLC25A22, SLC25A36, SLC25A38, SLC25A42,
SLC25A45, SLC25A5, SLC25A51, SLC27A1, SLC27A2, SLC27A5, SLC27A6, SLC29A1, SLC29A3, SLC2A4, SLC2A9, SLC30A7, SLC30A8, SLC33A2, SLC35A4, SLC35A5, SLC35F2, SLC35G1, SLC38A1, SLC38A5, SLC39A11, SLC39A14, SLC39A8, SLC3A2, SLC4A2,
SLC60A1, SLC6A6, SLC71A1, SLC7A11, SLC7A5, SLC7A7, SLCO4A1, SMAD2, SMARCA2, SMARCD1, SMARCD2, SMC2, SMC6, SMCHD1, SMCR8, SMG5, SMG9, SMIM12, SMIM14, SMIM20, SMIM7, SMPD1, SMYD5, SNAI1, SNAPIN,
SND1, SNF8, SNRK, SNRNP25, SNRNP35, SNRNP70, SNRPA, SNRPD1, SNRPG, SNU13, SNX25, SNX30, SNX4, SNX5, SNX6, SOCS4, SOCS7, SOD2, SON, SOS2, SOX18, SOX7, SPACA6, SPATA24, SPATA2L,
SPATA33, SPATA7, SPG7, SPHK1, SPHK2, SPRED2, SPRTN, SPRYD4, SPTB, SPTLC2, SQSTM1, SRA1, SRCAP, SRD5A1, SREBF2, SREK1, SRF, SRRD, SRRM2, SRRM5, SRSF1, SRSF10, SRSF11, SRSF2, SRSF3,
SRSF4, SRSF9, SRXN1, SSC4D, SSNA1, SSR1, SSU72, STARD7, STAT1, STAT3, STAU1, STAU2, STEEP1, STK25, STK36, STK4, STK40, STKLD1, STMP1, STX10, STX16, STX16-NPEPL1, STX18, STX2, STX4,
STX7, STXBP2, STYX, SUDS3, SUGP2, SUMF1, SUPT3H, SUPT5H, SUPV3L1, SURF4, SURF6, SUSD3, SYNGAP1, SYNPO2L, SYNRG, SYVN1, TACO1, TAF13, TAF3, TAF5L, TAF6L, TAF8, TAF9B, TAGLN2, TANGO2,
TAOK1, TARS1, TAS1R1, TASOR, TASOR2, TATDN1, TBC1D17, TBC1D2, TBC1D7, TBCB, TBCD, TBL1X, TBL1XR1, TBL2, TBL3, TBPL1, TBX6, TC2N, TCEA2, TCF12, TCF25, TCF3, TCOF1, TDP1, TEAD4,
TECR, TEF, TELO2, TENT4A, TENT4B, TEP1, TEX14, TEX19, TEX261, TEX9, TFAM, TFPI, TFPT, TFR2, TGFB1, TGFB3, TGFBRAP1, TGIF2, TGIF2-RAB5IF, TGS1, THAP1, THAP4, THAP5, THOC1, THOC5,
THOC6, TIA1, TIAL1, TIGD5, TIMM10, TIMM13, TIMM22, TIMM8A, TIMMDC1, TIPARP, TIPE1, TIPIN, TKFC, TLCD1, TLCD3B, TM2D2, TM2D3, TM9SF1, TM9SF4, TMA16, TMC6, TMC8, TMCC1, TMED1, TMED8,
TMEM123, TMEM144, TMEM14C, TMEM167A, TMEM167B, TMEM168, TMEM179B, TMEM18, TMEM183A, TMEM192, TMEM214, TMEM222, TMEM242, TMEM248, TMEM250, TMEM253, TMEM258, TMEM260, TMEM268, TMEM38A, TMEM39A, TMEM53, TMEM68, TMEM69, TMEM70,
TMEM79, TMEM91, TMX1, TMX2, TNFAIP2, TNFRSF10A, TNFRSF21, TNIP2, TNPO2, TOB2, TOE1, TOM1L1, TOMM34, TOMM40, TOMM6, TOP3A, TOR1A, TOR1AIP2, TOR4A, TOX4, TP53, TPD52L2, TPK1, TPRA1, TRAF7,
TRAJ7, TRAPPC13, TRAPPC4, TRAPPC6A, TRAPPC8, TRIAP1, TRIB1, TRIB3, TRIM16L, TRIM23, TRIM28, TRIM41, TRIM59, TRIM61, TRIM7, TRIP4, TRIP6, TRIT1, TRMT1, TRMT10B, TRMT13, TRMT2A, TRMT44, TRMT6, TRMT61B,
TRNAU1AP, TRPC1, TRPC4AP, TRPM7, TRUB2, TSEN15, TSEN2, TSEN34, TSFM, TSLIG2, TSLIG3A, TSLP, TSN, TSNAX, TSNAX-DISC1, TSPAN12, TSPAN13, TSPAN32, TSPAN4, TSR1, TSSK3, TTC19, TTC21B, TTC27, TTC28,
TTC33, TTC9C, TTK, TTLL12, TTLL4, TTPAL, TUBA1B, TUBB4B, TUBGCP3, TUBGCP4, TUBGCP5, TUBGCP6, TUT1, TVP23B, TXN, TXNDC12, TXNDC16, TXNDC9, TXNIP, TXNL1, TXNL4A, TXNRD1, U2AF2, U2SURP, UBA52,
UBA6, UBAC1, UBAP2, UBAP2L, UBB, UBC, UBE2B, UBE2D3, UBE2E2, UBE2G2, UBE2M, UBE2N, UBE2S, UBE2Z, UBE3C, UBE4A, UBE4B, UBIAD1, UBQLN4, UBR5, UBTF, UBXN1, UBXN6, UBXN8, UCHL3,
UCHL5, UCK1, UEVLD, UFD1, UFM1, UFSP1, UIMC1, ULBP1, ULK3, UMAD1, UNK, UNKL, UPF3A, UQCC2, UQCC4, UQCC6, URB2, URI1, USE1, USP2, USP24, USP3, USP4, USP42, USPL1,
UTP11, UTP14A, UTP15, UTP25, UTP3, UTS2B, VAMP3, VAMP4, VAPA, VARS1, VASP, VAT1, VCPKMT, VEGFA, VGLL4, VIRMA, VMA22, VMAC, VPS18, VPS29, VPS37B, VPS37C, VPS41, VPS4B, VPS50,
VPS51, VPS52, VPS8, VPS9D1, VRK3, VRTN, VTI1B, VWA7, VWDE, WARS1, WASHC4, WDHD1, WDR18, WDR20, WDR24, WDR25, WDR36, WDR4, WDR43, WDR48, WDR5, WDR53, WDR81, WDR82, WDR89,
WDR90, WFDC3, WHRN, WIPF2, WIPI1, WIPI2, WIZ, WRAP53, WRAP73, WRN, WTAP, WWP1, XPO4, XPOT, XRCC4, XRCC5, XRN2, YARS1, YARS2, YBX1, YBX3, YIF1A, YIPF5, YIPF7, YJU2,
YLPM1, YPEL1, YPEL3, YTHDF1, YWHAG, ZAR1L, ZBTB1, ZBTB10, ZBTB17, ZBTB25, ZBTB3, ZBTB35, ZBTB37, ZBTB40, ZBTB7A, ZC2HC1C, ZC3H12A, ZC3H12C, ZC3HC1, ZCCHC2, ZCCHC7, ZCWPW1, ZDHHC24, ZDHHC3, ZDHHC4,
ZDHHC9, ZFAND1, ZFP1, ZFP14, ZFP36L1, ZFP36L2, ZFP91, ZFP91-CNTF, ZFPL1, ZFYVE1, ZFYVE28, ZGPAT, ZGRF1, ZKSCAN1, ZKSCAN2, ZKSCAN8, ZMIZ2, ZMPSTE24, ZMYM6, ZNF101, ZNF121, ZNF134, ZNF143, ZNF181, ZNF184,
ZNF19, ZNF195, ZNF200, ZNF202, ZNF217, ZNF219, ZNF239, ZNF254, ZNF260, ZNF267, ZNF276, ZNF280B, ZNF280C, ZNF280D, ZNF282, ZNF3, ZNF311, ZNF318, ZNF333, ZNF343, ZNF397, ZNF398, ZNF408, ZNF429, ZNF441,
ZNF443, ZNF444, ZNF460, ZNF473, ZNF480, ZNF485, ZNF487, ZNF497, ZNF512, ZNF513, ZNF518A, ZNF521, ZNF529, ZNF550, ZNF561, ZNF567, ZNF574, ZNF576, ZNF580, ZNF581, ZNF584, ZNF585B, ZNF587B, ZNF589, ZNF593,
ZNF595, ZNF598, ZNF600, ZNF609, ZNF614, ZNF621, ZNF628, ZNF644, ZNF664, ZNF678, ZNF687, ZNF70, ZNF706, ZNF711, ZNF721, ZNF74, ZNF740, ZNF747, ZNF76, ZNF770, ZNF771, ZNF775, ZNF785, ZNF787, ZNF84,
ZNF846, ZNF891, ZNF91, ZNFX1, ZNRF1, ZNRF3, ZP3, ZRANB2, ZSCAN12, ZSCAN2, ZSCAN25, ZSCAN29, ZZZ3
